Gene set: MTA1 human tf ARCHS4 coexpression
Species: Homo sapiens
Database: Enrichr library ARCHS4 TFs Coexp
Set type: genes whose expression correlates most with the named gene across public RNA-seq samples
Resource: http://amp.pharm.mssm.edu/archs4

Genes (299):
ABL1, ACAP3, ACIN1, AKAP8L, AKT1, AKT2, AL589743.1, AMH, ANAPC2, ANKRD52, ANP32A, AP3D1, APH1A, ARFGAP1, ARHGAP33, ARHGDIA, ASXL1, ATAD3A, ATN1, ATP13A1, ATXN2L, ATXN7L3, AXIN1, B4GALNT4, BAG6,
BAZ2A, BOP1, BRD2, BTBD2, CABIN1, CAD, CAPN15, CARM1, CCAR2, CCDC85C, CDC42BPB, CDK16, CEBPE, CENPB, CEP170B, CHD3, CHD4, CHERP, CHTF18, CIC, CICP14, CIZ1, CLASRP, CLUH, CNOT3,
CPSF1, CPSF7, CSNK1D, CSNK1E, CSNK1G2, CTB-50L17.10, DAZAP1, DCAF15, DDX11, DDX39B, DDX54, DHX37, DHX38, DNM2, DOT1L, DUS1L, DVL1, DVL3, EDC4, EEF2, EIF3B, EIF4G1, EMD, EME2, ENTR1,
EPHB4, EPN1, ERF, FANCA, FASN, FBRS, FBRSL1, FBXL19, FUS, FZR1, GAK, GANAB, GATAD2A, GCN1, GIGYF1, GIT1, GLYR1, GNB1, GNB2, GSK3A, GTF3C1, H1-10, H2AX, HCFC1, HDGF,
HIRA, HNRNPAB, HNRNPL, HNRNPUL1, HNRNPUL2-BSCL2, HUWE1, ILF3, INCENP, INO80E, INPPL1, INTS1, IPO4, IRAK1, IRF2BP1, KDM5C, KHSRP, KIFC1, KLC2, KLHL17, KMT2B, KMT2D, KPNB1, LARP1, LDB1, LENG8,
LLGL1, LMNB1, LMNB2, LRFN4, LRP3, LRRC45, LSM14B, LZTS2, MAML1, MAN2C1, MAP2K2, MAPK8IP3, MBD3, MCM3AP, MDC1, MED12, MEGF8, MEN1, MINK1, MLLT1, MOGS, MTA2, MYBBP1A, NACC1, NCOR2,
NDOR1, NELFB, NEURL4, NOC2L, NOP9, NPDC1, NSD2, NT5DC2, NUMA1, NUP210, OBSL1, PABPN1, PBX2, PCNX3, PELP1, PES1, PFKL, PIEZO1, PKD1P1, PKD1P6, PKMYT1, PKN1, PLCG1, PLXNB2, POLD1,
POLE, POLR2A, POLRMT, POM121, POM121C, PPP1R12C, PPP5C, PPP6R1, PRKCSH, PRPF19, PRPF8, PRR12, PRRC2A, PRRC2B, PSMD3, PTBP1, PTOV1, PTPN23, RAB11FIP3, RABL6, RAC3, RAI1, RAVER1, RCC2, RECQL4,
REPIN1, REXO1, RHOT2, RHPN1, RNF187, RNF40, RNF44, RP11-1212A22.1, RP11-250H24.2, RP11-5A19.5, RP11-958N24.1, RPS2, RUSF1, SAMD4B, SAPCD2, SBF1, SCAF1, SCRIB, SEC16A, SELENON, SENP3, SEPTIN9, SETD1A, SF1, SF3A1,
SF3A2, SF3B2, SGSM2, SH2B1, SH3GLB2, SIN3B, SKI, SLC2A4RG, SLC4A2, SMARCA4, SMARCD1, SMARCD2, SMG5, SMPD4, SNAPC4, SNRNP200, SNRNP70, SNRPA, SPINDOC, SRCAP, SREBF1, SREBF2, SRRM2, SRRT, SSRP1,
STK11, STRN4, SUPT5H, SUPT6H, SYMPK, SYNGAP1, TAF15, TAF1C, TAOK2, TBC1D9B, TCF3, TELO2, THOP1, TMEM259, TMEM94, TNPO2, TNRC18, TONSL, TRAF7, TRIM28, TRRAP, TSC2, TTLL12, U2AF2, UBA1,
UBALD1, UBE2M, UBTF, ULK1, UPF1, USF2, USP19, VARS1, WDR5, WDR6, WIZ, XAB2, YBX1, ZBTB12, ZC3H7B, ZDHHC8, ZMIZ2, ZNF282, ZNF316, ZNF512B, ZNF598, ZNF768, ZNF777, ZNF865
